# ZNF571 (zinc finger protein 571)

Organism: Homo sapiens
Source: ChEA3 tissue library, osteoblast
Content: genes co-expressed with the factor in samples of this tissue

Co-expressed genes (300):
TBC1D32, AGO3, ZNF546, ZNF471, CAPS2, B4GALNT2, ZNF568, CYP46A1, CLN5, TRAPPC3L, FCRL5, ABO, RP11-749H20.3, CFAP69, FBXO15, SCAI, ASB4, EYS, ERVW-1, ZNF429, PATE4, EFCAB6, ZNF527, ZBP1, FAM227B,
ZNF268, IGFL4, RP11-484L7.1, ANKRD36BP2, BAZ2B, CTD-2554C21.2, CCDC169, GTF2IP7, ZNF233, TMC2, SLC24A2, SPATA6L, ACSM3, ZNF426, RP11-455G16.1, DIPK2B, UBE2Q2P2, APOL4, ASPA, ZNF844, ADAM32, SERPINA10, ZNF347, ZFP14, RP11-124L9.2,
ADH4, C4BPB, SMAD2, RP11-386I23.1, IQCF3, ACSM2A, FAM227A, ZFP82, AC008072.1, ZNF611, MPV17L, ZDHHC15, RP11-646I6.3, ZNF382, FGF13, ZNF37A, KCNV1, ANKRD20A19P, EFCAB12, GOLGA2P5, HTRA4, FAM47E, FYB2, EFCAB3, ARHGAP15,
CSMD3, RORC, TEX9, ZNF562, DELEC1, ZNF385C, ZNF431, ZNF493, RP11-1023L17.1, CD6, SFT2D2, FER1L5, ZNF765, POTEC, DNM1P51, INTU, AKR1B15, FMO5, TAC4, CTCFL, NDUFB9P1, YBX1P7, DNAJC19P6, RP11-1023L17.2, ZNF670-ZNF695,
ZNF717, TMPRSS4, SEC14L5, PROM1, CTD-2311M21.2, MEGF11, LECT2, MYORG, ODF2L, ZNF814, KCNB1, TMEM236, ZNF19, MRPS21P7, ZNF483, FBXL20, SPATA17, ZNF430, PDE6A, USP8, NPAP1, SLC22A25, CCDC30, LILRB4, CIAO2AP1,
ZNF675, TIGD1, RP11-226E21.4, ZNF660, POU5F2, EPC1, SULT1C5P, CSPG4P12, AC011242.5, TMEM67, ZNF280D, ITK, NXNL2, IGSF6, MDM4, ZNF808, ZNF606, DNAI4, RPS4XP5, RP11-452D2.2, GALR1, PDE12, HTN1, STK33, ZNF766,
ITPRID1, ZNF529, SLC28A2, ZNF345, ZNF780A, AP3B2, CCDC122, ELOA3P, ZNF264, INSL6, NRSN1, RABGAP1L, METTL6, INMT, SLC1A6, CLLU1, LHFPL5, TCEANC, RGSL1, PHF3, LPAL2, NCMAP, ALOX12P2, ICA1L, CHP2,
ABHD18, DNAH7, HMGB1P23, RP11-9J18.1, ACSM2B, CCL16, NRDE2, F2RL3, TPH2, RSPH3, ODAD1, RP3-449O17.1, RDH16, ETFBKMT, OTUD4P1, ANXA13, RP11-14J16.1, SLC60A2, H2BC15, ESCO1, RP5-1063M23.3, N4BP2L2, EFHC1, GUSBP2, RP11-475E11.2,
PCCA, MYLK3, ADGB, LRIG2, C10orf53, INPP5B, RP11-346C16.6, TOGARAM2, RPAP2, GTF2IRD2, DYNAP, ZNF26, CCDC125, RP11-467I20.4, ZNF91, ALG11, LSM3P2, RP3-492P14.2, KCNE1, PLLP, BHMT, MBD5, CTD-2017C7.3, SLC25A39P1, RP11-526A4.1,
CCDC66, ZNF791, GADL1, ARIH1, ABRAXAS1, ZNF383, TTC34, ANGEL2, OFD1P17, FTO, RP11-484L7.2, PPEF2, AP002962.1, IRAK1BP1, REL, HCAR1, OR11A1, KANSL1L, PIK3C2G, RBPMSLP, FABP2, SHPRH, RP11-384L8.2, KLRD1, MPPED2,
PKD2L2, ATXN3, COX5BP3, ZNF37BP, UNC80, NOPCHAP1, FAM228B, PGBD2, ACSBG1, AL596220.1, ZNF442, MS4A6A, STK31, ZNF674, ZBTB25, ATP9B, ABCB5, ZBTB37, AL023806.1, DIP2C-AS1, SIGLEC8, RB1CC1, SLC38A6, PTCHD4, CTD-2110K23.1,
ZNF891, USH2A, NUBPL, CTD-2542C24.9, RP11-252A24.2, PLEKHD1, SYCP1, RP11-320P11.1, ZNF225, FAM186A, MTARC1, CATSPER2, THAP6, ATM, PLIN5, AL138479.3, EML6, KIAA2012, UGT1A1, ZNF652, PCBD2, G6PC1, WFDC11, RP11-453N18.1, CCDC144BP
